DNMT1
Homo sapiens, Harmonizome dataset MSigDB Cancer Gene Co-expression Modules

DNA (cytosine-5-)-methyltransferase 1. DNA (cytosine-5-)-methyltransferase 1 has a role in the establishment and regulation of tissue-specific patterns of methylated cytosine residues. Aberrant methylation patterns are associated with certain human tumors and developmental abnormalities. Two transcript variants encoding different isoforms have been found for this gene. [provided by RefSeq, Aug 2008] (NCBI Entrez Gene Database, 1786)

Link: http://www.broadinstitute.org/gsea/msigdb/cards/MORF_DNMT1
Set type: co-expressed gene
Association: gene-gene associations by co-expression of genes across collections of microarray samples
Measurement: gene expression by microarray or RNA-seq

Genes (117):
AFG3L2, ANP32A, ATP5MC3, ATP5PO, BAZ1B, BUB1B, BUB3, CBFB, CCT5, CDK11A, CHAF1A, CLPP, CS, DDX19B, DKC1, DNAJC11, DNAJC9, DNMT1, DUT, EBNA1BP2, EIF1AX, EIF3I, ESD, ESPL1, FH,
FUS, GARS1, GNB1, GOT2, GTF2A2, H2AZ1, HADH, HCFC1, HDAC2, HDDC2, HNRNPA2B1, HNRNPD, HNRNPM, HNRNPR, HNRNPU, IARS1, IMMT, KHDRBS1, KHSRP, LBR, LMNB2, LRPPRC, LSM2, MAPRE1, MCM2,
MCM3, MCM5, MCM6, MRPS27, MTREX, NAE1, NASP, NONO, NSD2, NUDC, NUDT1, NUP188, PABPC4, PDIA6, PMEL, POLA2, POM121, PPIE, PPM1G, PPP1CC, PRKDC, PRPF8, PTGES3, R3HDM1, RAD23A,
RAD54L, RFC4, RPIA, RRM1, RUVBL2, SAFB, SF3A3, SLBP, SMC3, SNRNP200, SNRPA, SPAG5, SREBF2, SRPK1, SRRM1, SRSF1, SSBP1, SSRP1, STMN1, TARDBP, TARS1, TCEA1, TCERG1, TCP1, TFDP1,
TNPO3, TRA2B, TREX2, TRRAP, TUBA3C, TXNL4A, TYMS, UPF3A, USP1, VDAC2, VDAC3, XPO1, XPO7, XRCC5, YARS1, ZBTB35, ZWINT
